GO term: histone pre-mRNA stem-loop binding
Species: Drosophila melanogaster
Database: Gene Ontology annotations
Description: Binding to a conserved stem-loop structure found in histone pre-mRNAs.
Identifier: GO:0071207
Parent terms: is a pre-mRNA binding
Aspect: molecular function
Evidence codes: IBA biological aspect of ancestor

Genes annotated directly (1):
- Slbp (Stem-loop binding protein): enables, IBA
